Transcription factor: TLX3 (T cell leukemia homeobox 3)
Species: Homo sapiens
Database: ChEA3, GTEx co-expression library
Content: the 300 genes whose expression follows the factor's most closely across GTEx samples

Co-expressed genes (300):
UNCX EN2 ZIC2 BARHL2 PRR35 CACNA1A ZIC5 CBLN1 TMEM145 GRM4 KCNK9 TMEM266 GABRD PPFIA4 CNPY1 CBLN3 ZIC4 SHISA8 TRIM67 ZIC3 SLC35F4 XKR7 BARHL1 SHF KCNC1
SRRM3 ALS2 MMP24 NEUROD1 AKAIN1 MTCL1 ZIC1 GRIN2C STRC MIR124-1HG CCDC175 TMEM178A MTCL2 SRRM4 CAMKK2 TIAM1 OTX2 TFAP2E MYT1 PKD1 MICAL2 SLC8A2 CRTAM CKMT1B FGF3
LINC02054 RBFOX3 LINC00304 PAX6 ZFYVE28 BRICD5 DAB2IP NEUROD2 NRXN2 GABRA6 VSX1 ADAM11 TRIM3 TMC2 FGF17 SLC6A7 SKOR1 ZP2 MCF2L TLE2 CHN2 ACAP3 TMEM132E CCNP FAT2
WSCD2 PRRT2 GRM1 NREP GALNT9 RNF112 C20orf204 ETV1 PLK5 RGS11 MAB21L1 CDH22 ENO2 KCNAB3 GACAT2 UBAP1L ZBTB18 CARMIL3 KCTD2 MEGF11 FAM131C GRIK2 TNFRSF25 VAX2 CAMK4
NPTX1 FSTL5 PCDHA8 MDGA1 DISP2 LCN8 PPIP5K1 IGLON5 CA10 ZNF521 RAB37 ADAM22 PKIB PRKCZ-AS1 SLC22A31 SYT2 MORN1 SCN2A PCDHGC4 GPR137C AMER3 STXBP5L RIT2 LINC02010 PTH2
ELAVL3 CHD7 PAXIP1 PHEX-AS1 MAPK8IP3 KLHL3 SPTBN4 RASGEF1C ABCG4 ZNF702P OR1F1 TUBB4A CCDC177 NRXN3 POLB MADD GLCE HECTD4 LINC01772 PCLO KCND2 CERS5 TRIM9 CLVS2 PISD
ZNF382 CACNG2 STARD4-AS1 CDH15 CALN1 STXBP1 RELN DIRAS2 SYT4 HPCAL1 PLEKHD1 DGCR5 MAST1 VWC2 CROCCP3 CLK4 ARVCF SH3GL2 TMEM151B COL13A1 ARHGEF33 ZNF30 KCNA1 CELSR3 TRIM11
RAB26 IGSF21 ANKS6 ADAM20P1 KCNK1 SRGAP3 RTN4R PRCD PAK5 KIAA0513 ABLIM1 MAP3K12 SYNGR1 SFI1 PTPRR YPEL4 GPR83 CDH18 ANK3 VPS53 RHBDL1 STX1B L1CAM KRTAP5-AS1 SSPOP
NHLH2 KIAA0087 PCBP4 RPAP2 LZTS3 IQSEC3 SLC1A6 KCNT1 SLC12A5 GNG13 TRIM46 CDR2L GRIA4 FGF9 NPFFR1 CADM3 KLC2 SCRT2 SBK1 PCDHA5 DHDDS AJM1 LINC02110 UNC80 CPLX4
MATCAP1 CADPS2 SKI SAMD14 RIMS1 POLR3F LINC02552 STRCP1 TRMT9B OIP5-AS1 TMEM120B TSPAN9 PVALEF KDM4C CNTN6 PCBP3 GRID2 PVALB ASIC3 IGDCC3 LRRC74BNL EPB41 KCNJ3 PDZD7 CRTC1
TRPM3 NDUFA6-DT ADAMTS18 GRAMD1B PCDHA11 GRIPAP1 CXXC5 ATP6V1G2 PPP2R5B KCTD8 SYNE1 CPNE9 MICAL3 TDRKH-AS1 RASGRF1 COL27A1 ACP7 UBASH3B TARBP2 SPHKAP WFIKKN1 TENM1 LINC02693 GPR158 LDLRAP1
GPR162 ZNF549 ZNF337 MKRN2OS PCDHA2 ATP2B2 FBXO44 SS18L1 PPM1H SYT12 SPOCK2 SNAP25 GPR148 GOLGA7B MAPKBP1 HTR5A PCDHA9 TRANK1 CLSTN3 LGALS16 RUNX1T1 HCN3 CROCCP2 LUC7L3 NPIPA2
